Organism: Sus scrofa
Source: Gene Ontology annotations
Aspect: molecular function
Evidence codes: IEA electronic annotation; ISS sequence or structural similarity

Genes annotated directly (1):
- IMPA1 (inositol monophosphatase 1): enables, IEA; ISS

GO term: glycerol-2-phosphatase activity
Catalysis of the reaction: glycerol 2-phosphate + H2O = glycerol + phosphate.
Identifier: GO:0047954
Parent terms: is a phosphatase activity
